# MCM7 (minichromosome maintenance complex component 7) (part 1 of 2)

Organism: Homo sapiens
Source: TFLink, small- and large-scale evidence

Targets (6967):
CYP11A1 EFCAB7 RHOU TMEM94 NVL SNCB PCBP2 CCL16 FAM229A MPZ RFXANK PDPK1 IFNA14 ATPAF2 ANK3 UQCR10 DVL1 PMPCA CLSPN CHN2 EIF4G2 LRRK1 BCL9 RHPN1 DNAJC13
ZSCAN18 CDC25C UNG FCRL2 ATP2A3 CCL18 HOXA9 ALKBH3 PRKAR1A DDIT3 G6PD ATXN7 DCAF8 NIBAN1 DNAJC1 DCTN5 MRPL19 FSCN2 SNX18 SLC60A1 BTD IRS4 CATSPERG RFX3 CPN1
EPC1 TIMP4 TBX10 TET2 ADAMTS16 TRBV6-7 NADK ZFP1 SLC6A16 ADA2 TMEM256-PLSCR3 MSANTD2 CYTH4 NSG2 OTP RASGEF1B GPR37 AIMP1 HCFC2 HERC3 ERGIC3 SFI1 SVOPL DLD DAP3
ERICH3 DHX38 MYLK BEST3 RUVBL2 OGA GRIK5 NEDD4 KLHL22 CLPTM1L GLI2 PHKG2 REXO5 ZDHHC12 LAMB2 FAM228B CD68 ZMPSTE24 FLAD1 PLAG1 MEMO1 ODAPH TP53BP2 MYH14 SMIM24
DIP2A COX17 SLC4A2 CSMD3 SPEN GALNT15 IL7 SLC22A2 EIF2AK4 EHHADH SVBP PFKL SHROOM3 CHD9 PRDX2 NDUFAB1 CYP2U1 GAS2 INHA MPRIP NECTIN3 ADCY8 KCND1 BMI1 ELAVL2
HLA-DRB1 FMN1 CATSPERD ZNF292 MAGI2 KCNIP1 CCNB1 CDH11 SAG GJD3 OBP2A THEM6 PYGL ERVW-1 CAST PTX3 STXBP2 RAB5IF ST3GAL3 GATA4 SRSF7 ANKRD31 RIMBP3 KLHL6 RNF187
COL13A1 RASGRF1 MRO FBRSL1 APOA2 KLHL18 LRRCC1 LOC114841037 MS4A18 EDC4 ARHGEF17 PDCL3 JAK2 CTNNAL1 PNKD TBCCD1 RPP30 NOX4 BRAF CYP4F11 DNAAF3 POLE SWI5 LOXL3 STAU2
DLG4 CHP1 PPP1R12B LGALS8 OAZ3 TESK1 CTRB2 ACOD1 C1orf50 ZCCHC7 CRIPT TRIM8 XXYLT1 TMEM37 PAX2 GBX2 NBEA CARMIL3 SEPTIN7 NSL1 CDH12 DUSP29 AP3M2 PRELID1 CAPG
NT5C3B AP1G1 SH3BGR ADGRD2 REEP2 PRRT2 CRYBA4 BCL9L SLC35D3 AUP1 RAET1E ACAA1 GNB2 MUC1 KCNK18 SLTM ADPRM PDIA6 NHS SFR1 SDHA OCA2 G3BP1 SSUH2 ZNF317
PPP2CA HACD3 SYT11 SLC16A4 DTNA CCDC81 USP24 GPAA1 THBS2 STXBP5L GDPD5 TSN CD163L1 PLD3 TLE5 AP4M1 DYDC1 DOCK10 DDB1 BDNF ANKRD18A SUSD3 IRX4 SMAD3 GOPC
SHISA6 PDE6D IGLV4-3 STRADB KRTAP10-4 CREB3L4 ARVCF BMAL1 ANKRD24 RPS28 ARV1 EDC3 CRLF3 FH MOB3A LARP1 MAPRE3 STRAP GALNS MAP3K12 SHBG SRRM5 CREB3 KLF13 ZNF267
FBXO25 PDGFC LRWD1 ZNF487 EIF2AK1 BRIP1 DERL3 TBCB RBP4 HOXA5 SHANK1 LRMDA RAF1 CERS4 RALGPS1 ARHGEF11 C1QBP OOSP4B SIAE SLC22A23 GDI2 PEX19 ANKRD36 ADAM10 CDIN1
LYG2 SACM1L REV3L ATRIP CIRBP LETM1 MAPK10 EGLN1 MADD MACF1 SLC35H1 USP32 ZNF800 APTX NMD3 TUBB4A GNAT2 SPATS2 SMIM22 KLF6 GK5 KLC3 TAPBP FHL3 MAK16
FHIP1B AASDH FCGR3A SAMD4B MFN1 LILRB2 CYB5R5 USP35 GPM6B MYLK2 DDI2 CFAP210 CWC27 HOXC4 TCF7 ZNF830 KDM8 TNXB CD9 DPEP2 ANO10 RIMKLB CDC42BPB ZNF688 ITSN2
UBXN4 KITLG PLOD3 RPL7A OBSCN ZNF239 TBC1D10B EGFR CAMKK2 CABP1 COL9A1 DNAJC6 NR2F2 PTPRF ARFGEF2 TNFSF10 MRPL18 ZNF546 COL8A2 PABPC4 SLITRK1 PEAK3 ZNF438 CSNK1E ORC5
AK1 ASS1 S100A10 CREB3L1 VPS26C KRTAP10-8 POLK PRODH2 PGGHG CLECL1 GSX2 AADAC SMTN ZNF490 LAMTOR5 CD44 ACBD4 ZNF283 PDE4D PLA2G6 MIR9-1HG LRRC56 GM2A SF1 ANO2
BKGD CCND1 MATCAP1 ALOX5 PNMA2 LRRC8D C1QTNF6 HSD17B3 PCNX3 PIAS2 GALNT3 FAM193B CDIPT YES1 OPRL1 C1QTNF12 EXOC3 KRABD2 ATG12 NFE2L2 LENG8 INHBE WDR4 LCE3A TPRKB
TMEM190 TMEM87A PLPP1 SMC1A INSM1 ALG1L2 FRG1 SRSF3 ZNF660 STMP1 FANCI ZAP70 NEUROD1 COQ5 FAM227B WDR5B CORO7 YTHDF3 IL1RAP ARMH3 AKT1 PHLDB2 ANTXR1 KLRF1 NRP2
NHLRC3 MRPL37 BLM GRHPR CIZ1 SASH3 PLEKHO1 TRAV6 NDUFC2 WWTR1 AKIRIN1 USB1 COTL1 ZGPAT HIPK2 CDK2AP1 VSIR NRF1 EIF4E2 SLC38A12 CYSTM1 CALCB RPH3AL RBFOX1 EPB41L1
KAT8 SEC24C POLB GALT LACTB SLC26A7 POLD1 LRRC23 LRRC42 RNF112 ZNF501 SFPQ CELSR1 SLC26A2 TMEM125 SCNN1A RASL10A COL4A6 MED10 NOS2 SENP2 MRPS23 ZFYVE19 PRKCH IGFBP7
DESI2 CLSTN3 SUN1 EIF3L BOLL TMEM256 GSR MYEF2 MYL3 PCDHB2 FADS2 ATF1 SAPCD2 OLFM1 RGSL1 FGF10 EZH1 TECR SLC41A3 FBXO41 STAC3 ZNF57 DDX60 CACUL1 CRTAP
TMTC1 FHDC1 NBPF1 ATF6B MAGI3 SELENOH LCA5 PLD1 FLOT2 PTPRN2 ZFP64 TMEM248 FTH1 SPNS1 ITGA5 BPIFA2 SRRM4 BIN3 TMEM242 TMEM126B KYAT1 LIG3 CA4 ERVK3-1 SERTAD2
SLC16A1 DGCR8 ADGRG2 COASY RIN3 KRT6C VDAC1 INSL5 NUSAP1 AGAP2 KCNH5 SCNN1D DPP7 KIRREL2 URGCP CGGBP1 KIAA0753 BCL2L13 HEMK1 TFAP2A OGFOD2 CXXC5 TMSB15A TMOD3 ATP8B1
MFAP5 ARHGEF3 REPS2 GTF2E2 DGKK PPDPF ARPIN SLC1A5 CX3CL1 POU2F2 PKDCC PPP4R4 SLC4A4 FRA10AC1 MBD5 RPS23 PTPRZ1 SLC24A1 CFAP99 CNN3 PPM1A TMEM269 EGFL7 SEMA4D TAOK3
EIF4G3 DCLK2 TMEM184C PPIC SMARCA5 GAREM1 SLC13A3 AK6 IL17RC DPP6 PRR5 MTX2 COQ10A XYLT2 CTTNBP2NL DIAPH1 ULK1 FXYD3 RPA2 GPRC5A CALCR MOCOS SLC16A7 NAGA SPON2
ZNF331 GNAI3 DCAKD ZNF182 PIP4K2A FHAD1 GOSR1 RBM38 MAFB APPL2 CHIT1 ARHGAP28 NFASC CRYBG3 ING4 RNF213 IFNAR1 ABCD4 FBXO11 SLC4A5 LRATD2 PGRMC2 USP1 FAM133B FLNC
LCE3B ERCC6 KCNA10 PELP1 HMGB1 S100A16 FOXM1 CASC3 SRSF2 KCNK7 NLRP1 IGFBPL1 PLXNA1 RAI2 ZNF227 SCAMP1 UBE2Q1 MBP PRMT2IP ZNF219 FAM114A1 UNC80 TMEM14B ANP32B DNASE2B
MDGA1 ATXN7L3 MSI1 SLC22A8 PCDHB8 BARHL1 CPNE1 SAXO2 ITGB7 DNHD1 LAP3 CLCN3 RMDN2 ARHGEF16 LAMTOR2 DPP3 CLN3 ZC3HC1 DTWD2 DCT MROH1 PDE3B DNAJC14 ZBTB47 AAMP
MAGEB4 ZBTB37 EEIG2 BCR INPP4A FAM222B CLEC4F TRPV4 MAP3K10 GIMAP4 PPP6R1 CHD1 STK38L ITGB5 LHFPL4 ICAM1 ANKS3 PGBD4 CPAMD8 C15orf61 MYO18A KCNK3 CNOT10 ITFG1 TNFRSF1B
HDAC1 LRRC46 RAB3IL1 CTNND2 LRRC41 PLCD1 MTRNR2L4 PPP2R5B GLUL MARCHF6 SERPINB5 SMARCD3 CA5A ATP1A3 SH2D3C TERT JSRP1 NACA2 CDC27 AMFR RAE1 CCN3 PURA GNA15 CAPN10
MED24 MYPN REDIC1 TOM1L2 ST18 GOLT1B MARCHF5 ADM5 CYP4F8 USP34 FOXA2 NPR2 DNTTIP2 ANKRD40CL NPDC1 CAMKK1 LRRC37A3 PRDX5 NUDCD3 DRC5 PLP1 TET3 SEC22C PDP1 HRC
ITGAD ESRP2 APIP PTTG1 GRAMD1B TP53I13 MIB1 PLEKHA5 MED9 SCNN1B FN3KRP ITGA11 ANGPTL6 C1QTNF4 RAB33B GIPR CHI3L2 ARHGAP23 GID4 C1QTNF3 GAL MAP3K20 TRIM35 ASB3 MLST8
NIFK KCNV2 POLR3B EFNB3 GTPBP2 ASAP3 SEC11A FAM8A1 CHD2 OR6V1 CCDC34 CLCN2 CAPN2 CBL SPMIP10 ADD1 MYO10 HSPA8 IER3IP1 FGF20 TPD52L1 ETFDH NFE2L1 GRAMD2B APOC4
CXXC1 PPFIBP1 TTC31 SLC25A28 SLC36A1 MED17 R3HCC1 PFDN6 AK5 PHYHIP UBAP2L DRC11 CCKBR PSEN2 IPO11 TKT CAPZA1 AACS SLC17A1 ZCRB1 KIAA1328 B3GNT8 HNRNPU TMEM71 TH
TSC22D1 SRSF5 KIAA1191 DAZAP1 ROPN1L YARS1 IGLV2-33 DGKA ZSWIM6 OR2M4 SLC67A2 PRKAG1 VCF1 ZNF300 AHCYL2 C8orf58 ZNF821 MYNN TUBB8 MELTF LPAR1 UBE4B SNX24 UNC79 FAM110A
ANKFN1 PDE3A UACA ACSS2 PPIE AGBL5 MYBL1 ATAT1 C3orf70 PPCDC DNAAF10 AFMID REEP1 PEX3 IGLV1-36 FBN1 SLC48A1 BCAS4 NDUFA13 PITX2 MITD1 STARD9 RFFL PIH1D2 SYNGR1
FTO TWF2 CA13 SESN1 NKAIN4 NUFIP2 ZFC3H1 CACNA1G LRIG3 BAIAP2L2 ZNF782 TBKBP1 KCNA2 MATK RTKN2 RHOQ PTBP1 CNBD1 PKD1 CHCHD6 SPAG17 TPRG1 WDR55 TBL1XR1 POU2F1
PIK3R1 AP2S1 TEAD4 WDR5 RRM2B BTG2 CLDN5 USP33 ZNF879 ENTR1 LILRB4 POLN FCHO1 LRRC31 WDR74 EPS8L3 CAP1 PEX16 NKX2-1 QRICH1 IMP3 IPCEF1 SMPD3 ZNRF1 COL1A1
VANGL1 SLC30A3 MACROH2A2 IRGQ UBXN2A CCDC91 TOP1MT MED13 BACH2 ZNF585A STON2 KRT78 PKP4 SUPT7L RPL22L1 WDR41 IL32 PPP2R5D DEFB135 LINGO1 PLEKHA7 SPACA3 MCM2 CHN1 RTL1
NDUFA12 ARMH4 CSNK2B PHKA2 CNOT2 IFRD2 COL4A1 DCTN1 TNP1 CERS2 SCAMP5 GAB2 FZD3 NPPC SLC6A9 ISLR2 PCDH9 SLC25A21 ELOVL1 OBSL1 DMRTB1 ZNF746 LRIG2 DMAC2 RXYLT1
HYI FDFT1 CREB5 TNK2 SPATA20 ATP1A1 RBM18 CALM3 NPC1L1 ACSL1 TFPT MAPDA ST6GALNAC6 MCF2L2 MYO1F HEXD ABCE1 NDST2 VARS1 CPS1 SAMD14 RSPO2 RELA MORN5 PAGR1
PIWIL3 CIB3 BAIAP3 NUMBL PKIB SF3A3 SLC38A4 AK9 BPIFB2 KDM7A THAP11 TZMP1 SPG11 BASP1 SH3GLB1 RIPK1 TBX3 C1orf122 ISL1 RBIS PIK3C3 NOTCH1 SLC38A2 CAMK2N1 DGAT1
MFHAS1 CFAP69 FZD6 SSH1 ASB10 PLXDC1 IGLV8-61 SLC9A6 TMEM41A TEAD2 GLIS3 ABCB9 CLDN14 AMMECR1 FKBP4 G3BP2 COMMD2 UBAC1 STRBP PYGO2 TRPM3 MAP1LC3B2 CELF4 ZFYVE26 MFAP3
IL1R1 SMARCD2 CTSA IFT25 TM4SF1 FOXL2NB BLCAP IER5L TMEM179 NUTF2 PIWIL2 TMCO1 OSER1 ATF7IP2 HAO2 GOLGA2 LIG1 CCDC126 RSL24D1 NDST1 TENT2 MS4A7 ARFIP1 SORBS1 TMEM229A
SLC9A1 VWF AHDC1 MMP16 DGUOK AMPD2 KPLCE UBE2D3 C8orf74 CBLC CHI3L1 RFX4 ZBTB20 NISCH CHURC1-FNTB NUP107 TNRC18 TOR3A FNBP1L GET1 LIN52 UAP1 FAM169A SENP1 FOXB1
TBX19 PCSK6 ORC3 NEK11 RPS6KA2 GLMN MSL3 GPC6 AAK1 HES6 MSANTD1 SSBP2 BAG2 MBOAT7 PTGFRN HEATR5B INO80 TAL1 ACAD11 IL12A NAGK DNAJA4 PCDHGC3 CUL9 ACTN4
TRIM41 AFTPH TRIAP1 ATF5 ORC2 ATP1A4 PHB1 SNTB2 SPOUT1 SPDEF RAB4B YWHAQ NEBL SDK1 TMEM114 BORCS8 DMWD QRICH2 GRK2 U2AF1L4 SF3A1 ME1 GLB1 BZW1 MGAT2
RPL36AL MAPK8IP2 SNRPE NFKB2 NELL1 HECTD4 NECTIN2 C1QTNF2 POLM ADNP ZNF628 SLC12A4 COQ9 TUBA1C SEZ6L2 KLF10 TSC1 FCSK PPL LRRIQ1 KCTD3 JPH1 KEAP1 UBE2I MICOS10
FAM117B MAPK15 TFPI2 AGL PNMA5 EPHB2 CLIP2 TNC GMPPA PPP2R3B HR CHD3 GSG1 NAT9 SLC7A6OS USF1 SMC4 GABBR2 CALHM4 BCAN SKP1 PLXNB2 EBF1 TECPR2 UBALD1
PRPF38B SARAF GNE EPHB6 TNIP1 SST LHX2 TMC6 SRRM1 MTFR1L RIC8B RABGGTB GIT2 CX3CR1 MYBPC2 FITM1 SMTNL2 RYR1 PYCR3 PROK1 RPL22 C3orf38 MAP7D1 CEP126 USP25
ALDH7A1 ZNF518A CPEB2 DUS4L GAL3ST3 TTC14 LCA5L GSE1 DRAM1 BAHD1 ZNF524 ECHDC2 SLC5A9 CPN2 VPS37A REL TAGLN3 SLC7A14 PHF5A FAM110B TTLL13 NOL10 OAZ1 UVSSA NKIRAS1
NOBOX ELL3 CCNC WARS1 ARHGEF25 OTOA AK4 PIGA SRRT ZBP1 ANKRD53 HSF4 COMMD5 C2orf92 MON1B CABP4 COL5A1 ZNF19 MAP1LC3A NKD2 PAX7 THRA KRT4 SIGLECL1 PA2G4
GIPC1 CLIC1 GCH1 SFSWAP EEFSEC DEPDC7 CHKA METTL3 ABHD16A VPS41 SPNS2 EP300 SPDL1 IGF2R MAMDC4 NMU KATNAL1 SRCAP SHANK3 DCBLD2 CSTF1 NEUROD2 PLAC8 TMEM223 TTBK2
FBXO38 SGCE GCNT1 CRADD LYZL6 UNC13D ROBO1 KLK5 COPA RPTOR SGCA AQR ELL SULT1A1 LILRA2 CSF1 ASIP PLPPR2 TMEM64 C8orf44 SLC35B1 KCNC2 C1RL C15orf62 CERS5
UCK1 SLC29A3 NIPAL2 CTDSPL2 KANK1 MYH6 RBFOX3 SPINDOC PRKRA MARF1 GINS4 DYRK1A PANK4 KANK2 ELSPBP1 RPL13 MAP2 MKRN3 SLA ITPRIPL2 CYTIP ERCC4 INTS6 STIM1 MTREX
ST8SIA1 HHAT FIGNL2 DHX16 ZNF445 ARL6IP6 YIPF3 IDH3B TIGD4 CLIP1 COPS8 SATB2 TYRP1 INTS11 EXOSC9 TMED3 KMT2E PODXL MISP NDST3 NACC2 RCL1 ELP2 MLXIP NDRG3
OGFRL1 LAMP3 PPIG RPS5 SSPN ITGB6 MSL1 AOC1 BMP2 BCAR1 CXCR2 IDUA CRYAB RAI14 TNIK DYM ZSCAN12 PFKM GFOD2 OFD1 GLOD4 OTULIN FOXN3 FRMD3 NTNG2
WFDC9 SATB1 SPRR5 SLC6A6 PODNL1 ZBTB16 TFB2M IREB2 ITGA4 GPANK1 PROP1 ZXDC LUZP2 ADCY1 PPEF1 DLG1 SNRPC CTBS SULT2B1 YWHAE PZP CYP2F1 LOXL1 MAN2C1 RECQL5
THOC1 AOX1 ABCC5 SPSB2 HYAL2 TTI1 KPNA1 OPLAH GRIK4 EHMT2 HIVEP3 SLC6A12 RPS6KA4 ANKIB1 PLCG1 NALCN ETFA TBR1 SETX SLC2A5 EDARADD NCDN DEGS1 NUP155 SLIT2
MTCL1 STRC CDC73 HLF PIGO GRM8 TTLL3 CCDC9B ERMARD NXF3 FLVCR1 NF1 PID1 PPT1 SAXO5 FBLN2 SEPTIN8 COL14A1 PLTP CABLES2 C14orf119 EHBP1 VKORC1 CTNND1 LRRC1
AURKC STX1A CFAP43 EXOC4 YPEL3 NIN DAAM1 ZNF611 PAQR3 MACIR CD99L2 DPH7 TTLL5 DTL ARL6IP4 CLVS1 TMC4 COQ4 PPP1R11 LSAMP ACADSB PITHD1 TEP1 ALDH3B1 CTCF
LOX IGLJ7 NGEF CEP112 SGO2 MTBP SLC22A5 OSBP2 BTBD9 GJA4 TNFRSF25 SMG9 HOXB2 ADM CREM GPBP1 MIA3 SH3RF2 NKG7 FIP1L1 TIMM10B GATA2 AZGP1 CROT STK10
THOP1 DDC FXYD5 PQBP1 MAP3K11 SIK3 RUNDC3A CCDC88A GIGYF2 STUM TLX1 CANX FAM217B ECHDC1 PRDM4 NUMA1 SIGLEC7 NXN CYTH3 ARF5 GRIPAP1 OST4 IQCB1 GEMIN6 MLX
PRR34 MRE11 CERCAM OGFOD1 ZNF346 SYNC OR2B11 PGBD5 IRF3 ZNF770 ECSIT VAV3 NAXD STAU1 HOXA2 RAD23B SEPTIN5 SCN4A TBCA NLGN2 KAZALD1 MTHFD1L TPM4 IKZF2 CNOT12
RGL2 ANKRD13C-DT SPOCK1 NPAS3 VIL1 ADH5 FOCAD GABRB3 HM13 CROCC2 TIPARP UBQLN4 SYNPO KISS1 PKN1 LCNL1 RNF14 SIGLEC1 TPRX1 RARA METTL25B SPEG GPATCH4 ITGA7 SCLT1
TRBV15 SLCO2A1 DHRS1 DUSP1 CDHR3 TMEM208 ZNF274 ERG CNOT7 TBC1D21 PIGW AMPD3 TRBJ2-1 NCAM1 JRK FICD LYRM9 ADCYAP1R1 CXXC4 CMKLR2 RAX GALNT9 CDH23 TCF4 MUC15
MAP1A TMEM225B ATP2A2 KLC2 TEAD1 CRIM1 TCEANC2 CNTN2 PLS1 MDC1 CAMK2B SH3PXD2A WNT1 CLNS1A MTNAP1 SLC15A2 SEMA4G RSRC1 SMIM5 CCDC144NL ZSCAN31 CYP1B1 GPR83 URM1 MLPH
RCAN3 GTF2A1 TNRC6C PABPN1 TMEM232 FGFR3 ST8SIA5 CTNS RIBC1 CUEDC1 GPX1 ATP5PF RNF144A LDLRAD2 C7 SLC50A1 RAP1GAP2 CEP89 RPAP1 GALP SFXN3 STN1 GSG1L SUPT5H SP7
DRC11L CFAP58 COL7A1 APOBEC3A LOXL4 KATNA1 STYK1 KCTD13 ACSL6 DELE1 LKAAEAR1 RBM4 MYMX GMIP MED14 HMBOX1 LGR6 HMGCL DIPK2A ECPAS GALNT11 HFE SH2B1 CDC16 CBFB
INPP5E SMDT1 RPS2 DCUN1D4 NIPSNAP3A RPP40 ZNF687 MPO SH3TC1 DNAH8 TRAPPC2B IYD SNX30 NAE1 C9orf152 SLC25A36 RIN2 JUP SERHL2 NECAB3 CAVIN1 CCDC40 BDH1 ZNF655 TMEM67
THRAP3 IFT56 ILF3 PCDHGB3 NDUFAF1 IFT22 EXTL2 UBE2K KRIT1 EHBP1L1 GLB1L2 IGSF22 NTRK1 GPAT3 SIMC1 PLAAT3 IRF1 CDKN2C CNN2 HK3 C1orf167 EIF3B GRIA3 CENPL USP49
ZC3H3 ANKRD10 EIF3I MACROD2 ZNF446 ADGRB3 ZNRD2 PPP1R3D ATF7-NPFF ZNF557 PACSIN2 NR2C1 TRMT61B TRIQK LRRFIP2 ANXA2R CDK12 TIMM29 CACYBP PALS1 PTPRB ANKRA2 ACVR1B GFAP LRRC37B
ACTN1 LTK MUC13 CDK14 GDF5 TSHZ2 RAB5B LZIC UBN1 TNFSF12 CTNNB1 SLC22A17 CCNE1 NFAT5 SYNDIG1L PROSER3 BCL7B H6PD ANAPC15 BIVM C1orf198 PPFIA4 PP2D1 ZNRF3 TBPL1
SUPT6H HSPA9 SNTG2 H2BC26 TDRD10 CASZ1 IMMP1L PCDH18 BRPF1 TRIM47 ABHD14A TXLNA UNC93A LRP5 PRR4 PLD4 QPRT KLHDC8B NEDD9 CAMK2A PAK1 TMEM120A ATP6V1B1 PLK3 TBCD
RPS26 ATAD2 GPC3 TBC1D8 GTPBP3 BHLHE22 MPC1 SLC2A11 SYNGR3 MTR ATG16L2 DHX34 PCDHB3 CALML4 TAF2 STAT5B NUS1 KCNJ12 BRF1 PYROXD2 TCF20 MCM9 AOPEP G6PC3 ZNF653
TRAIP BMP1 PIK3C2A FANCD2 STK11IP ACSBG1 OSGIN1 MEF2A NUDT8 SLC4A10 RMDN1 FAM13A TGFBR2 FCN3 SF3B1 ABCC12 SEMA6A FAM221A TOR1A NPR1 USP7 RIPOR1 CHODL GNG8 CFAP61
CD58 NEFM ZNF207 CPT1C PPIL6 RBM25 DDX31 ADAMTSL5 TRMT2A KAT6B RNF43 FIZ1 CDC37 SIPA1L2 MGAT3 AMOT GPR108 THBS3 PGBD2 ZFYVE9 GATAD1 NXNL2 ATP5IF1 IWS1 CASP7
SDHD MACROH2A1 MEIS1 PEX11G ARHGAP24 DAPK2 SRRD HSF2BP ZFP14 SLC44A3 CGRRF1 GPR3 GAS2L3 MZT1 ADAMTS6 STIP1 PEG3 TBC1D17 HPCA SREK1IP1 CNDP2 SOD2 COMT DMAC2L TOMM7
BRAT1 HOXB9 C14orf180 VIPR1 ZNF786 CENPT GLIS2 INTS2 RANGAP1 PLEKHG5 PRDM2 PLCXD3 LRRC55 SEMA5A RBM17 ABCC8 RAB11B RETREG3 CA14 TFEB PRELID2 ZHX1-C8orf76 HMG20B PCSK1 RND1
MAGOHB HPGD SVIP COMMD10 STYXL2 DUSP15 CERS3 KCTD1 MAOA NLRX1 TSPAN32 HSPG2 GON4L FGGY SEC22B COX10 OR51T1 KMT2C PANK2 CYP26A1 SYNM NETO1 DYRK1B HACE1 ZBTB48
ELAC2 PDP2 NFATC4 BRD4 GTF3C5 PFKFB3 ENSA CD40 SLC11A1 SARS1 HAPSTR1 PLCL2 TET1 RORC HTR3A INPP5K TRAP1 ARHGEF1 ABCD3 SDK2 LMTK2 CLSTN2 SNRPD3 MICOS10-NBL1 KGD4
ATP5MC1 NFIL3 TRAF3IP3 TEX29 IP6K3 CDK6 FBXO15 MFGE8 PCDH12 EIF1 KIAA1614 LTAP1 ELFN2 FGFR1 PRIMA1 SSR2 FBXL6 PELI2 HDAC4 RETREG1 PDHX ANKRD54 GSDMD RBMS3 LTBP2
MAP3K19 THEM5 IGIP AHCYL1 DNM1 GMCL1 KIF2C C3 PUM2 NKTR CCNO SLC39A11 H1-0 FLOT1 GTF2H5 RAI1 RPL15 BLOC1S2 NKX6-2 BGLAP CLOCK LRRC63 MSTN RABEPK IGFL4
BDP1 NDUFB11 LPP ERCC6L2 ELAPOR1 CEP57L1 ZNF576 AKAP12 FBXO8 SLC25A15 TIMM17B CHD5 CNOT6 TRIP6 DLX1 PSMD9 ATP13A3 CIDEB CSE1L NKX2-3 XPO1 RGS14 LBH SRI TNS2
ALKBH4 METTL8 EPHB4 DDR1 PGAP2 PSMA1 CEACAM3 COLEC11 MAML1 TSPAN19 CEP70 NOL3 DMRT2 RPL26 LTA4H MLLT3 PNPLA3 TMSB15B HDGF CD6 PHF21A APBB2 COL15A1 DENND6A SLC29A1
PI4K2B SDCCAG8 PCOLCE2 SDC3 KLHL24 CAVIN3 VSIG2 FNIP1 SLC8A3 TMPO TARS3 PLCL1 RBM7 SRPK2 TMPRSS4 STK36 FBP1 ZNF585B ADAM15 SUSD4 ARHGEF40 ABCB6 WDR35 TECTB CLIC5
TRIM29 BCAM CDH8 XPNPEP3 LAT2 MTARC2 RNF38 SUOX PODN TMEM151B PTPN2 NLGN3 PAM GRIP2 BRMS1L PIGK MRPS5 PITPNM1 HECTD1 C17orf75 PTGER3 KDM5A SLF1 MEFV RYBP
DBF4 AHI1 RAD51C USP28 MXRA8 AFG3L2 LINS1 LBX2 HOOK3 HADHA DOK4 TLE6 USP54 HEPACAM KLHL28 ARK2C MYORG NFATC1 MFSD11 MRPL50 CPEB4 GRHL1 GRM3 PRPF40B SLK
LCE3E ATP6V1B2 WNT10B PLK5 TRIM27 AIMP2 TAB1 DDX24 PTGS1 ERO1B LARGE2 PHF1 VPS45 PCYOX1L AGO3 ATP4A WIPF1 GLB1L CBX3 NCSTN TARS1 CIDEA MYO5B ZBTB43 OR1N2
FST SELENOM IL2RA CHRNA2 CAPN5 GOLGA7B BUB3 IRF4 TAF1L HKDC1 TMC7 UBE3B IGFL2 PRPF19 DCXR ANP32A SZT2 FERMT1 PLB1 NECTIN1 USP47 IRF2BP2 ALOXE3 TAF4 CELF5
TRAJ7 ENO1 PABPC1L TNPO1 ZDHHC17 TNFRSF18 DCTPP1 SERP1 KLHL36 IQGAP1 DHRS9 HSPD1 FBXO4 PITRM1 VPS18 DDIAS LIN7C CNKSR3 STXBP4 CLEC3A PTPRD BRD10 IPO13 FERMT2 ZNF692
SLC33A1 TSPAN9 DHPS KDM5B TXNL4B DKK3 DDR2 CEP43 IGFBP6 NADK2 LEFTY2 H2BC11 POLE2 FKBP14 UBTF SLC26A4 PRAM1 GPCPD1 MTCL3 TRUB1 ACADS C19orf38 TMEM238L ROBO2 TYW5
AIF1L CIBAR1 AFAP1L1 NANOS3 ZDHHC3 HIGD1A MED12 BPI DCAF15 BAZ1A MRPS16 PAQR9 PEG10 ZDHHC14 KRT7 PLAGL2 SLC25A13 ARL4A SRSF6 AP5S1 PRRC2A TTBK1 SASH1 PTAFR FERRY3
GLUD1 ATP5MC2 TRDMT1 GRAMD2A BCORL1 HSPE1-MOB4 PRSS23 ANKRD17 CAMKV TCEA3 MFNG SMAD7 PDE7B DNTTIP1 STPG1 THUMPD2 IPO5 ZFAND2B DAPK1 TMEM9B HAS1 KIAA0825 FBXL4 MICAL2 XPO6
ATG10 ADRM1 ETS1 OOSP2 RNPEP ADCYAP1 HAUS5 GPR132 BATF ZNF384 PIK3IP1 TPD52 CRB1 DXO SLC12A9 CRAT TMPRSS3 C5orf34 ZBTB26 GCNT3 GP1BA SLC3A2 SAMD11 RPS3A LANCL2
PLCH2 ATOH8 CRISP2 ASRGL1 CYP2E1 SEMA5B COA1 OPRM1 ZIC2 PFN2 PDE1C MUCL1 NRDC PCLO SCAF8 ABTB1 TNNC1 SMAGP SETD2 NFS1 TUBB1 CLDN7 EPB41L4A ZDHHC5 TMEM253
SLC23A2 CTPS1 GDAP1 ZNF641 PLXND1 MYOZ3 CCT5 SOCS3 BPNT2 MBD6 IL19 GRAP2 BICD2 UBA5 CTSZ CD81 ANGEL2 DLK2 SOX5 VPS37C TMED10 IGDCC3 CDK19 LUC7L3 MYO15B
YJU2B AVL9 DDRGK1 NBPF3 RPL27 IQGAP2 C3orf18 ZNF491 TMEM117 CRYGS ADD3 PDE2A FOXRED1 EMX2 SERPINB7 FAM131A ACKR5 FAM120AOS LGALS3BP DDX21 SRSF11 IVNS1ABP TRIM66 MNT ZSWIM7
CFAP74 CABP5 DLG5 KCNK1 CCBE1 CDH4 DRC8 TMPRSS6 KIF1C TAF7 PDGFRL ATXN7L3B ZNF581 PNP SRGAP3 CHEK2 BAP1 SECISBP2 SLC17A8 VCPIP1 PSMG2 DCTN4 OR4D2 INTS12 RIT1
ZC3H7A ZNF629 GCLC SCN7A CLUL1 TSPAN12 EID2 RNF212 TRAPPC2 TNFAIP8 RORA DYNLL1 RAP2B CD83 SLC38A11 SNX14 TRMO PBX3 CDC42EP5 FASTKD4 SLC12A8 SH2D4A BHLHE41 MCTP1 CEACAM19
PRKAG2 ARSJ ST6GAL1 TRAPPC2L PAEP PAXIP1 ARHGEF19 ZCCHC17 TIMM21 DYNC1H1 ATP2B1 WDR46 COQ8A CDK5RAP3 PKD2 MPPED1 ANGPTL2 SYNJ2 B4GALT3 GHR WDR48 GFI1B FAM221B GTPBP6 IKZF5
GIN1 TMEM217 CACFD1 TTF2 MROH5 KRT86 LCK HNRNPR MAP2K1 PFDN1 DAZAP2 ARHGAP22 AK2 YME1L1 ASMT PSENEN PATJ HCN1 ATP6V1A NFRKB NDUFS2 MARS1 PRAP1 HERC1 PDZK1IP1
MRPS24 COL18A1 SNX33 IGLV9-49 TARBP2 PACS1 PIGG FTCD HFM1 KLHDC7A NLRP4 KIF3A RBP5 SELENOF STAT6 MET FSTL1 NTN4 NXF1 STT3A DNPEP TRIM5 SPINT1 UPF3A PCBP4
ERN2 SSR3 SNAPC3 DOCK5 B4GALT7 GPER1 GPD1 MCM3AP NECTIN4 DAO CALCOCO1 SEC31A HNF1A VPS72 COPE BRINP3 ACIN1 NDUFA1 RPGRIP1L GABPB1 RNF150 MMEL1 CYRIB RSPH14 KCNJ2
CERT1 PIERCE2 ZNF436 SPECC1 ZNF397 L3MBTL4 PACSIN3 MOB4 NCKAP1 MARK2 NARS2 COPG1 DNAJC19 CRIPAK SDR39U1 PILRB DPH5 SPPL3 ZNF512B CDPF1 HPS6 SENP6 UNC119B UBC TSEN2
IFNW1 ZIC3 ST6GALNAC1 CCDC136 PHRF1 UTRN MT-CO3 ZNF33B PSMD5 RBM10 DEFA6 CA12 SLC33A2 MAIP1 SCARB2 BOD1L1 WNT2B TJP1 GUCY2D MAPT CNOT8 IL6ST CGREF1 ITGA9 GOLGB1
HES5 PRRC2B CCDC169 CXCR4 KIF14 ANKS1B BAD ARK2N TAF8 FCMR HMOX2 CAMK1G SNRK PNRC1 CROCC SH3YL1 NPL HIPK3 ACP5 HOXC10 NOTCH3 NMRAL1 FKBP9 EPN3 LIPE
ZNF107 E2F7 COL5A2 ADCY5 ANKRD6 GUCD1 SAMTOR ASAH2B SEC24A TRAF4 RSKR IQANK1 PCIF1 CRK GTF3C1 AOAH B3GALT6 SCRIB RPP14 ZSCAN2 ADCY4 VILL AAMDC KIAA0040 SARS2
ITGA3 DPEP1 IQGAP3 TTC4 RBM39 CACNB3 WDR18 LCN8 COX7B2 MED18 PPP2R5A CDKL5 RGL3 PADI4 HS2ST1 MUCL3 MYLK3 NUP54 YBEY TSPEAR EHD2 KIF2B ALX1 TBC1D12 CMC2
FYN ARPC1B ZNF200 SH3GL2 CNP SSBP4 CBFA2T2 UBE2D4 TMEM106B NXPH1 FOXH1 PFN1 HS1BP3 ASIC3 MRPS7 LOXL2 ADGRG3 C20orf141 OSTM1 ANKHD1-EIF4EBP3 CD22 ZNF621 MRM3 BLMH APLN
ATF6 RDH12 MARK4 ARFGEF1 CLK1 MBNL1 TRPC5 SMCHD1 PPP4R3B C8orf33 HTR3C TMEM178A TAS1R1 C5orf24 MSLNL CPT2 ATAD3C C1S MMS19 CDC6 PLXNA3 NPY1R RAPGEFL1 FOXD3 NAA10
YWHAZ FAM174C RAPSN KLHL12 RAD17 CNGA3 RAET1G SERPINB13 CORO1B MAGED2 FHL1 KRT16 C9orf50 TXNDC12 CRYBG2 FOXK2 SEMA3F ATP13A5 PINK1 VTN RPF1 RAB11FIP4 NCOA4 TRA2B SYPL1
MYO7A CHD8 MRPL11 MRPS22 KRT75 RPL12 TANGO2 DDHD1 GNAQ ASH1L EXD3 SH3BP5 SH3BP5L RPS20 GCKR KLK1 NGRN RDX RNF13 CATSPERZ STARD3 HDAC11 SRD5A3 HERC2 GADD45A
GABRR2 TRIM17 VAMP8 GADD45B STRIP1 BCL11A ZNF696 IFT81 PDXDC1 UPP1 ERBB2 MESD UGCG SRSF1 WSB2 SMAP2 PPAT FLYWCH1 NUP93 BPNT1 NEDD1 KANSL3 ECT2 KLHL1 EMC7
SFXN4 CDC50A TFDP1 PDE4A ASNS NMUR1 SPNS3 CYP24A1 ABCC1 CPLANE1 HNRNPA2B1 ISG20 OR1L4 TMED9 EIF3F MRTFA KLHDC9 SLC35E2B WDR25 GOLGA1 MYO19 GAS7 C5orf15 ANKRD13D TROAP
TMEM79 SMYD1 ASCL3 PPP1R12A C5orf63 IL11RA PRSS1 ECD SORBS2 ZC3H11A RAD9A EXOSC10 ZC3H15 SLC2A14 HOXA7 ACTL6A PARVG TGFB3 SMARCC2 TMEM63A FRMPD2 DR1 TIGD1 ZNF143 PLEKHH2
ITGB4 RCOR3 TAF12 GXYLT2 ABTB3 ACO1 UBR5 RAB36 APEH RGS12 NUP88 ELP5 VAPB LCP1 IRAK1BP1 CADM1 S100A14 NDC1 ACHE METTL15 SWT1 RBM15 KRAS CFAP410 FOXO6
ZBTB7C E2F1 CDH10 CCR5 TOGARAM1 MGA KCNC4 GPBP1L1 GANAB SPRED3 REEP3 NAALADL1 DHRS4L2 EPCAM MCMBP RAB7B LSG1 MRPS15 SMURF2 SLCO5A1 ACVR2B FAABTP SPTB ARGLU1 PRSS36
NAT10 ARHGEF2 EDEM2 VTI1B KDSR TESPA1 KCNQ2 IFRD1 EXOC6 CNTNAP4 CAMK2G MED31 ADGRE2 CUL3 PTGER4 TAF1 SEZ6 DDX23 SBSN TIAL1 SIAH2 PAPOLA ITCH EXT1 RAPGEF3
TLCD4 GUK1 FER KIF20A YPEL4 INTS13 SCCPDH BCL7A SEMA6B IGLV3-1 CUBN CCDC77 C19orf12 USP40 HSCB RBPMS IGHD3-9 CASKIN2 CREB1 TRO GZF1 PSMA6 EPB42 CINP MGAT5
PLK2 SLAIN1 ADCY2 NDEL1 JMJD7 ITGB1 KLHL32 PGA5 MYO1A ZNF680 CLPTM1 BRCA2 NCOA7 PHF12 PIANP CNPY2 PFDN4 PCDH1 TAPT1 CCAR2 LMNTD1 KRT6B SCARB1 TMEM63B RUFY4
TRBV4-2 ZNF217 ANKRD50 LRRC8E SAP30BP VASH2 A2ML1 PUF60 CPA1 ZFTRAF1 CTDSPL DNM1L RAD23A CERS1 SH3RF3 POP4 ARMC6 PPWD1 NDUFS8 TMT1B TYK2 MAP3K9 AP1G2 EBF4 RRM1
MRPL38 CCDC157 ZHX1 GTPBP1 LDLRAP1 ANKZF1 CUX1 PRSS38 BBOX1 GTF3C4 FLRT3 TGFB1I1 POLR3H LMO4 GPATCH2L NEXN IRAG2 DAB1 VWA3B HACL1 H3C1 GRM4 ULK4 GNA11 CHSY1
OPHN1 PLXNB1 TNPO2 AMACR GPX3 TRABD2B CHRNA4 PTOV1 RPA3 HMCES PTPN12 MSANTD3 SFMBT1 L3MBTL3 SENP5 AMBP RHOH PIGC ACTC1 MID2 GPR160 FAM43A C5 THAP1 SMAD5
RCOR2 SLC66A1LP RAB14 GSKIP SMCP SOCS4 WDR86 CCNI RAB40B PRR14 TMEM44 TTYH3 SP1 SEC24B BRSK1 ARHGAP21 FOXD1 PRDM9 NELFA P3H1 PDIA3 PIP5K1A RASD1 DEDD COQ7
ZNF683 PGAM5 MYH11 CNOT1 CHRNB1 LRRC32 CCDC171 DNAJB5 NOL4L MORC2 SPOP EIF4ENIF1 NBEAL2 ARMC5 SPAG4 TRPM7 FOXJ3 RBX1 PCDHAC2 ANAPC2 PTPN5 RFPL2 R3HDML OSGEPL1 LCN10
ABCF1 CACNA2D1 APBA3 ACOT11 OR2K2 RAB17 NSD2 FYCO1 KHNYN SYNPO2 EIF2B1 UHMK1 UBQLN1 IGLV3-12 SDCBP RBPJ PSMB5 IMMT RIF1 HDGFL2 FBXO24 API5 RPRD1B ZBED8L ZNF280D
SAP30L EEF1E1 EMID1 TMEM11 PRR3 PRELID3B POLR2G ZDHHC11 CTDSP1 CCDC83 GORASP1 PRSS2 POFUT2 ATAD1 EIF3M UGDH COL11A1 AGT RUBCN NEURL1 SLC43A1 PEBP4 SRRM2 MECR TMEM203
EHD4 SPHK1 GPR85 SLC68A1 NPHP4 OSBPL7 AMPD1 RANBP1 CHST1 EMSY TK1 GRAMD4 DUS3L PARPBP NDUFV1 LRRC27 STAMBPL1 C2CD5 SYT5 ARG2 KIF3B MEGF10 ZFP36L1 CELF6 DUSP26
AMN1 DDX50 ZNF777 PASK GSTO2 FXR1 SIKE1 SUN5 PGLYRP2 CLK2 PSMA5 SOWAHD ZNF521 CDCA3 DNAJB12 FOXP2 KCTD16 LAMA5 IQSEC3 CHRNA7 SOCS7 TBX2 PLEKHH3 RAB2B TMEM59
VPS37B SHANK2 SPTAN1 NOL7 TMEM171 KSR1 BRWD1 MARK3 ELK4 PWWP2A ZMAT5 PACS2 CADPS TENT4B SNCAIP KLF18 UBR4 FIMP1 FBLIM1 USP18 ATPSCKMT MANSC4 LRRC7 LOC730098 SGCD
SOX8 MYRF KRTAP9-8 GOLM1 STK24 RTN2 VAMP3 RAD51AP1 NOL11 OXLD1 NKAIN2 MCM10 LTBP3 IPO7 RRAGD BBOF1 MATR3 IGFBP2 H2BC1 CENPS-CORT NAV1 GID8 HARBI1 AGFG2 ANP32E
EGR1 FAM227A DLG2 CASQ1 EFCAB6 LY9 MBTD1 LCORL GCC1 IL40 USP48 DNAJC30 CTDSP2 WNT9A GATM RDH8 FSIP2 GALNT2 SULF2 OSBPL8 KDM6A MT-ND3 KATNAL2 OR7E24 HMGB3
GNL3 DYRK4 ROGDI DENND5A PJA1 PCDH8 NLRC3 LGALSL DNM2 CFAP184 ANKH NDUFA7 OLFM2 ZNF565 NCK1 KCND3 UCKL1 TIGIT TK2 YTHDF1 ZCCHC4 TRIM14 RTN4IP1 ZNF662 ALDH3B2
SLC25A40 PPP1R13L LRRTM2 TG VIPR2 PDCD6IP ATP5PD PSME3 ZNF343 DCAF13 L3HYPDH THAP4 ATP6V0A4 CHRM3 DMAC1 FGF12 FCHO2 BPTF UNC13A ARF6 SENP3 ATG4C APC ACOXL TPD52L3
LRAT PSME1 SEC13 JOSD2 IGLV7-43 CMTM8 FBXW7 DCAF6 CCDC117 SLC22A31 LPXN HIF1AN ZNF84 FOXF1 SCAP TAOK2 SH3BP2 TACC1 UBE2V2 SNRNP70 AHSA1 MYG1 BEND4 DCAF5 PIP4P2
ZNF189 PCDHGA11 LOXHD1 RPL7L1 MAP4K1 RBM48 ST7 TIMM50 RMND5B LEF1 TESMIN TOR2A ZNF667 CHAT ZDHHC11B ZFR2 CGB7 BTG1 GYS1 TBX4 GABRA1 CHST13 SANBR SGK2 GRK5
CRB2 DNAJB9 MAD1L1 NUP133 PTPA ECE1 VIPAS39 ZNF771 ACTB TTC12 MED8 RMC1 CHTF18 ITK ERLEC1 IGLJ1 AKT2 VPS8 NAAA C6orf120 METTL9 DUOXA1 NCAPG DHRS13 WDR53
PHIP CCL2 RSBN1L AMY2B LRRC4B SLC49A3 MIDEAS ACTR3C SPOCD1 MED29 FAM234A CFAP65 TMEFF2 CRISPLD1 NUP62 ABHD8 NRN1 U2AF2 LDOC1 TMEM39B TMEM86B SGK3 RNPS1 LYPD5 MYL5
ERP29 LY6E RANBP17 GSK3B SIGLEC9 WDHD1 ALCAM CLN6 ACP2 GNB1L SPG7 ASPNAT RMND1 AP2A2 XPR1 DNAJC10 PPP1R7 SSBP3 YAP1 HTRA2 TLNRD1 U2SURP SULT1C2 KIF26B FGD3
